Disease: congenital myopathy 23
Species: Homo sapiens
Database: Alliance of Genome Resources disease annotations
Description: A congenital myopathy that has material basis in heterozygous mutation in the TPM2 gene on chromosome 9p13.
Identifier: DOID:0110932
Synonyms: CAP myopathy, TPM2-related; CMYO23; NEM4; nemaline myopathy 4; nemaline myopathy 4, autosomal dominant; nemaline myopathy caused by mutation in the tropomyosin 2 gene
Parent terms: is a autosomal dominant disease; is a congenital myopathy
Evidence codes: IAGP association of genotype and phenotype

Associated genes (1):
- TPM2 (tropomyosin 2): implicated, IAGP
